Organism: Drosophila melanogaster
Source: FlyBase phenotype annotations (phenotypic class, or the anatomical structure affected)

Genes whose perturbation gives this phenotype (32):
- Atpalpha (Na pump alpha subunit): Atpα<01453a> PMID:12782686; Atpα<unspecified> PMID:12930776; Atpα<LNFS> (embryonic stage 16) PMID:30967427
- bark (bark beetle): bark<unspecified> PMID:25704509; bark<L200> (somatic clone) PMID:29706514
- bou (boudin): bou<GG01077> PMID:20570942
- Cont (Contactin): Cont<ex956> PMID:16554482
- cora (coracle): cora<unspecified> (embryonic stage) PMID:30926832; cora<5> (embryonic stage) PMID:15047872; cora<5> PMID:12782686
- crok (crooked): crok<KG06053a> PMID:20570942
- dlg1 (discs large 1): dlg1<14> PMID:8830775
- Gli (Gliotactin): Gli<1> PMID:12782686; Gli<AE2Δ45> PMID:12782681
- Gp93 (Glycoprotein 93): Gp93<unspecified> PMID:20044986
- l(2)gl (lethal (2) giant larvae): l(2)gl<4> (pupal stage, somatic clone - tissue specific) PMID:34493070
- Lac (Lachesin): Lac<unspecified> PMID:16682215
- Mcr (Macroglobulin complement-related): Mcr<1> PMID:24496625; Mcr<Pex3> PMID:24496625; Mcr<EY07421> PMID:24496625
- mir-285 (mir-285 stem loop): mir-285<KO.w-> (larval stage) PMID:28265104
- mmy (mummy): mmy<IK63> PMID:16368930
- Nrg (Neuroglian): Nrg<l4> PMID:16554482; Nrg<l4> PMID:12782686
- nrv2 (nervana 2): nrv2<unspecified> PMID:12930776; nrv2<k13315> PMID:12782686; nrv2<23B> PMID:17164420; 1 more
- Nrx-IV (Neurexin IV): Nrx-IV<4304> PMID:16554482; Nrx-IV<1817> PMID:22022470
- pasi1 (pasiflora 1): pasi1<Δ> PMID:26329602
- pck (pickel): pck<G0012> (embryonic stage) PMID:37872795
- Pka-C1 (Protein kinase, cAMP-dependent, catalytic subunit 1): Pka-C1<H2> (embryonic stage) PMID:34382936
- pyd (polychaetoid): pyd<CC> (ectopic, embryonic stage 16) PMID:31171632; pyd<ex147> (ectopic, embryonic stage 16) PMID:31171632
- sca (scabrous): sca<BP2> PMID:11784069
- scrib (scribble): scrib<673> PMID:15611336
- Sec23 (Secretory 23): Sec23<9G> PMID:20520821
- Sec24CD (Secretory 24CD): Sec24CD<IP> PMID:20520821
- sinu (sinuous): sinu<nwu7> PMID:14734539
- Strn-Mlck (Stretchin-Mlck): Strn-Mlck<C234> (larval stage) PMID:34382936
- Tsf2 (Transferrin 2): Tsf2<ex234> (embryonic stage 16) PMID:20935638
- udt (undicht): udt<f03018> (embryonic stage) PMID:30726744
- vari (varicose): vari<327> PMID:17267446; vari<R2376> PMID:17267446; vari<R3> PMID:17267446; 4 more
- wol (wollknaeuel): wol<1> (germline clone) PMID:21199819
- wrm1 (wurmchen 1): wrm1<A> (embryonic stage) PMID:32361005

Phenotype: septate junction
